Disease: holoprosencephaly 9
Species: Rattus norvegicus
Database: Alliance of Genome Resources disease annotations
Description: A holoprosencephaly that has material basis in heterozygous mutation in the GLI2 gene on chromosome 2q14.
Identifier: DOID:0110873
Synonyms: HOLOPROSENCEPHALY WITH MICROPHTHALMIA AND FIRST BRANCHIAL ARCH ANOMALIES; HPE9; Pituitary Anomalies with Holoprosencephaly-Like Features
Parent terms: is a autosomal dominant disease; is a polydactyly; is a holoprosencephaly; is a hypopituitarism
Evidence codes: IEA electronic annotation

Associated genes (1):
- Gli2 (GLI family zinc finger 2): implicated via orthology, IEA based on GLI2 (Hsa)
